Organism: Caenorhabditis elegans
Source: GTRD 18.06 (part 2 of 2)
Method: at least one ChIP-seq meta-cluster of the factor in the promoter, -1000 to +100 bp from the transcription start site

Bound genes, continued:
hpo-18 hpo-19 hpo-2 hpo-9 hpr-17 hpr-9 hprt-1 hrde-4 hrpa-1 hrpf-1 hrpf-2 hrpr-1 hrpu-1 hrpu-2 hsp-1 hsp-110 hsp-3 hsp-43 hsp-6 hsp-60 hsp-90 hsr-9 hst-2 htz-1 hut-1
hxk-2 hxk-3 hyl-2 hyls-1 icd-1 icd-2 idh-1 idh-2 ifb-1 ifbp-1 ife-2 ife-3 ifet-1 iff-2 ift-43 ify-1 ikke-1 ile-2 ima-2 imb-1 imb-3 immp-1 immt-1 imp-2 inf-1
ins-39 intk-1 ints-1 ints-11 ints-2 ints-4 ints-5 ints-9 inx-12 inx-13 ipla-6 ippk-1 ire-1 irld-6 isw-1 isy-1 ivns-1 JC8.17 jhdm-1 jmjd-1.2 jmjd-4 jtr-1 jun-1 K01A2.10 K01A2.12
K01A6.16 K01G5.10 K01G5.11 K02A11.7 K02A4.4 K02A4.9 K02A4.t1 K02A6.3 K02B9.7 K02B9.8 K02C4.2 K02C4.5 K02C4.7 K02C4.8 K02D10.4 K02D7.8 K02D7.t1 K02E10.4 K02E10.6 K02E7.6 K02F2.11 K02F3.2 K02G10.14 K02G10.9 K03B8.18
K03B8.t1 K03C7.11 K03H9.8 K04A8.t2 K04B12.2 K04B12.8 K04C2.10 K04C2.11 K04C2.t1 K04C2.t3 K04D7.17 K04F10.7 K04G2.10 K04G2.9 K04G7.1 K05C4.7 K06A4.13 K06A4.t1 K06H7.7 K07A9.5 K07C10.2 K07C10.6 K07C5.11 K07C5.13 K07C5.3
K07D4.2 K07E1.1 K07E1.2 K07E3.4 K08B12.1 K08B12.6 K08B12.7 K08B12.8 K08B5.1 K08B5.4 K08B5.7 K08B5.t2 K08D10.13 K08D12.3 K08E5.11 K08E5.8 K08E7.11 K08E7.12 K08E7.t1 K08F11.6 K08F11.7 K08F4.14 K08F4.3 K08F9.4 K09A11.10
K09A9.9 K09C8.11 K09C8.t1 K09E2.3 K09G1.1 K09H9.5 K09H9.8 K10B4.3 K10C3.11 K10D2.5 K10D3.6 K10D3.9 K10F12.10 K10H10.11 K10H10.14 K11C4.6 K11D2.4 K11D5.2 K11E4.7 K11E4.9 K11E4.t2 K11E4.t3 K11E4.t5 K11E4.t6 K11H12.12
K11H12.13 K11H12.8 K11H12.t1 K12G11.14 K12H4.5 kars-1 kbp-4 kbrl-1 kel-3 kin-1 kin-14 kin-16 kin-2 kin-20 kin-29 klc-1 klf-3 klp-13 klp-18 knl-3 krr-1 ksr-2 kup-1 kynu-1 lact-4
lact-5 larp-1 larp-5 lbp-4 lbp-6 ldb-1 ldp-1 lea-1 lec-4 lelo-4 lem-2 lem-4 lep-2 let-607 let-630 let-70 let-721 let-767 let-805 lgc-4 lgc-45 lgg-1 lgg-2 lgmn-1 lhgd-1
lias-1 lid-1 lig-4 lin-14 lin-15B lin-23 lin-28 lin-35 lin-36 lin-38 lin-40 lin-45 lin-46 lin-49 lin-52 lin-53 lin-54 lin-59 lin-66 lin-7 lin-9 linc-100 linc-105 linc-107 linc-108
linc-117 linc-118 linc-142 linc-167 linc-22 linc-27 linc-33 linc-43 linc-48 linc-54 linc-60 linc-78 linc-8 linc-84 linc-91 linc-92 LLC1.120 lmd-2 lmtr-3 lpd-2 lpd-3 lpd-6 lpd-7 lpd-9 lpr-3
lpr-4 lpr-5 lrk-1 lron-10 lron-8 lrpr-1 lsm-1 lsm-5 lsm-6 lsm-7 lsy-12 ltd-1 M01E10.5 M01E10.t1 M01E5.t1 M02F4.t1 M02F4.t2 M03B6.5 M03C11.3 M04F3.5 M106.3 M106.6 M163.11 M163.12 M163.13
M163.15 M163.19 M163.20 M163.t2 M28.13 M60.4 M7.15 M70.5 maa-1 mab-20 mab-21 madf-11 mafr-1 magi-1 mak-2 malt-1 manf-1 mans-1 mans-3 mars-1 mask-1 math-33 mbk-1 mboa-6 mboa-7
mca-1 mca-2 mce-1 mcm-10 mcm-3AP mcm-4 mcm-7 mcrs-1 mcu-1 mdf-1 mdf-2 mdh-2 mdl-1 mdt-1.2 mdt-18 mdt-19 mdt-22 mdt-26 mdt-6 mdt-9 mec-17 mekk-3 mel-26 memb-1 mes-2
mes-3 met-1 metl-1 metl-2 metl-6 mev-1 mex-1 mfsc-1 mfsd-13.1 mgrn-1 mics-1 micu-1 micu-3 mif-1 mif-2 mif-3 mif-4 mig-15 mig-22 mig-38 mig-5 mir-229 mir-253 mir-353 mir-354
mir-47 mir-4815 mir-4929 mir-4936 mir-51 mir-53 mir-54 mir-55 mir-5547 mir-5549 mir-5551 mir-5595 mir-56 mir-58.1 mir-64 mir-65 mir-66 mir-70 mir-73 mir-74 mir-79 mir-80 mir-8186.2 mir-8196.1 mir-8204
mir-8208 mir-8210 misc-1 miz-1 mlc-5 mlt-3 mlt-7 mltn-1 mma-1 mmad-1 mml-1 mnk-1 moag-4 mocs-1 mog-4 mog-5 mop-25.1 mpc-1 mpdu-1 mpk-2 mppb-1 mpz-5 mrck-1 mre-11 mrg-1
mrp-2 mrpl-13 mrpl-15 mrpl-17 mrpl-18 mrpl-23 mrpl-28 mrpl-34 mrpl-37 mrpl-40 mrpl-45 mrpl-47 mrpl-49 mrpl-55 mrpr-1 mrps-16 mrps-17 mrps-21 mrps-28 mrps-35 mrps-7 mrt-2 mtcu-2 mtm-3 mtm-5
mtm-9 mtss-1 mtx-1 mua-6 mup-4 mut-15 myrf-2 nac-1 nadk-2 nap-1 nars-1 nas-10 nas-29 nas-9 nasp-2 natc-1 natc-2 nbet-1 ndab-2 ndc-80 ndk-1 ndua-1 ndua-8 ndub-7 ndub-8
nduc-2 nduf-11 nduf-2.2 nduf-6 nduf-9 ndus-8 nduv-3 ndx-6 ndx-9 nefr-1 nekl-2 nep-1 nep-26 nex-2 nfi-1 nfx-1 ngat-1 nhl-2 nhr-104 nhr-105 nhr-109 nhr-119 nhr-120 nhr-131 nhr-132
nhr-142 nhr-152 nhr-17 nhr-178 nhr-184 nhr-19 nhr-205 nhr-21 nhr-228 nhr-237 nhr-25 nhr-258 nhr-27 nhr-3 nhr-34 nhr-35 nhr-40 nhr-42 nhr-43 nhr-46 nhr-47 nhr-49 nhr-50 nhr-57 nhr-58
nhr-68 nhr-69 nhr-80 nhr-85 nhr-87 nhr-88 nhr-90 nhr-94 nhr-97 nhx-3 nhx-5 nifk-1 nipi-3 nit-1 nkat-3 nlp-24 nlp-28 nlp-29 nlp-31 nlp-32 nlp-33 nlp-34 nlt-1 nmad-1 nmat-2
nnt-1 nob-1 nol-10 nol-56 nol-58 nola-3 nos-3 nosr-1 npp-1 npp-12 npp-13 npp-14 npp-18 npp-19 npp-3 npp-7 npp-8 nra-2 nra-3 nrde-2 nrde-4 nsf-1 nspc-17 nspd-11 nspe-5
nspe-8 nsph-1.2 nssp-20 nssp-87 nst-1 nstp-8 nsun-5 nte-1 ntfc-1 ntl-11 ntl-2.1 nuaf-1 nucb-1 nuo-1 nuo-2 nurf-1 nxf-1 nxt-1 oac-46 oac-7 oat-1 oatr-1 obr-4 odr-4 ogdh-2
ogt-1 olrn-1 orc-1 orc-5 osgn-1 osm-11 osm-7 otub-2 pab-1 pab-2 pabp-2 pafo-1 pah-1 pak-2 pals-22 pals-31 panl-3 paqr-1 par-2 pas-3 pas-4 patr-1 pbs-1 pbs-2 pcaf-1
pcbd-1 pccb-1 pch-2 pck-1 pck-2 pcmd-1 pcn-1 pcrg-1 pde-12 pdhk-2 pdi-2 pdi-3 pdi-6 pdr-1 pdtf-1 peb-1 pek-1 penr-1 perm-3 pes-5 pfd-1 pfd-4 pfd-5 pfd-6 pfs-2
pgm-1 pgm-2 pgp-10 pgph-3 phb-1 phb-2 phf-14 phip-1 phka-1 phm-2 picd-1 pid-3 pifk-1A pig-1 pigb-1 piit-1 pinn-1 pir-2 pisy-1 pix-1 pkc-3 pkg-2 pkhm-2 plc-4 pld-1
plin-1 plk-2 plp-2 plrg-1 pmk-2 pmlr-1 pmp-2 pmp-5 pms-2 pmt-1 pmt-2 pnp-1 pod-2 pola-1 pold-1 pole-1 pole-4 polh-1 popl-1 ppcd-1 ppgn-1 pph-4.1 ppk-3 ppm-1.A ppm-1.G
ppm-2 pptr-1 pqbp-1.1 pqbp-1.2 pqn-18 pqn-20 pqn-21 pqn-27 pqn-41 pqn-51 pqn-59 pqn-70 pqn-71 pqn-72 pqn-87 praf-3 prcc-1 prel-3 prmt-1 prmt-6 pro-1 prp-19 prp-40 prp-8 prpf-4
prps-1 prx-12 prx-13 prx-19 prx-5 psf-1 ptps-1 ptr-13 ptr-6 ptrn-1 pud-3 puf-9 pugs-8 pus-1 pxn-2 pyc-1 pycr-1 pygl-1 pyk-2 pyr-1 qdpr-1 R01B10.7 R01E6.19 R01H10.4 R01H5.2
R01H5.t1 R02D5.1 R02D5.12 R02D5.17 R02D5.18 R02D5.20 R02D5.21 R02D5.22 R02D5.23 R02F2.1 R03E9.10 R03E9.6 R03E9.7 R03G8.4 R04A9.t1 R04B5.5 R04D3.t2 R04D3.t3 R04E5.9 R04F11.2 R04F11.5 R05D8.11 R05G6.10 R05G6.4 R05G6.5
R05H10.1 R05H11.2 R05H5.3 R06A10.4 R06C1.10 R06C1.4 R06C1.8 R07E3.4 R07E4.3 R07E4.5 R07E5.16 R07E5.7 R08B4.12 R08B4.14 R08C7.11 R08C7.16 R08D7.4 R08E3.12 R08E3.6 R08E3.7 R08E3.9 R08E5.1 R09B5.11 R09E10.13 R09E12.9
R102.7 R106.6 R106.8 R107.5 R10D12.1 R10D12.19 R10D12.8 R10E11.10 R10E4.1 R11.t1 R11.t2 R11.t3 R11A5.6 R11E3.1 R11H6.5 R12B2.12 R12B2.6 R12C12.13 R12C12.5 R12C12.6 R12C12.8 R12C12.9 R12E2.13 R12E2.18 R13A5.16
R13G10.5 R13H4.13 R13H8.4 R144.16 R151.11 R151.12 R160.11 R166.10 R166.2 R186.3 R186.8 R31.2 R53.11 R53.4 R53.9 R74.2 rab-11.1 rab-18 rab-5 rab-7 rabr-1 rack-1 rad-23 rae-1 ran-1
ran-5 ras-2 rbc-2 rbd-1 rbg-1 rbg-2 rbg-3 rbm-12 rbm-26 rbm-3.1 rbm-3.2 rbm-39 rbr-2 rbx-1 rcat-1 rcor-1 rde-10 rde-2 rde-4 rde-8 rfc-4 rfip-1 rfp-1 rft-2 rga-1
rheb-1 rhy-1 rib-2 ric-19 rict-1 rig-1 rips-1 rme-4 rml-1 rml-5 rncs-1 rnf-1 rnf-121 rnh-2 rnp-2 rnp-6 rocf-1 rol-3 rom-1 rom-5 romo-1 rpa-2 rpb-10 rpb-11 rpb-12
rpb-3 rpb-5 rpb-7 rpl-10a rpl-10L rpl-11.2 rpl-12 rpl-13 rpl-14 rpl-15 rpl-17 rpl-18 rpl-18A rpl-19 rpl-21 rpl-22 rpl-23 rpl-23A.2 rpl-24 rpl-26 rpl-27A rpl-28 rpl-29 rpl-3 rpl-30
rpl-31 rpl-32 rpl-35 rpl-35A rpl-36 rpl-36A rpl-37.1 rpl-37A rpl-38 rpl-39 rpl-4 rpl-41.1 rpl-41.2 rpl-5 rpl-6 rpl-7 rpl-7A rpl-8 rpl-9 rplp-2.1 rpn-11 rpn-12 rpn-2 rpn-3 rpn-5
rpn-6.1 rpn-9 rpoa-1 rpr-1 rps-10 rps-11 rps-12 rps-13 rps-14 rps-15 rps-15A rps-17 rps-18 rps-19 rps-20 rps-21 rps-23 rps-24 rps-25 rps-26 rps-27 rps-27A rps-28 rps-29 rps-3
rps-3A rps-4 rps-6 rps-8 rps-9 rpsa-1 rpt-1 rpt-2 rpt-6 rsa-2 rsl-24D1 rsp-1 rsp-2 rsp-3 rsp-6 rsp-7 rsp-8 rsr-1 rte-1 rte-4 rtw-6 ruvb-2 sac-2 sacm-1L saeg-1
sam-4 sams-1 sao-1 sap-140 sar-1 sas-4 sas-5 sas-6 scav-3 scc-1 scc-2 scd-1 sco-1 scpl-1 scpl-3 scpr-1 scyl-1 sdc-2 sdha-1 sdn-1 sdz-35 sec-15 sec-16A.1 sec-16A.2 sec-24.1
sec-3 sec-61.A sec-61.B sec-61.G seip-1 sel-10 sel-9 selt-1.1 sem-5 semo-1 sep-1 serp-1.1 set-16 set-21 set-26 set-4 sft-4 sftb-1 sftb-2 sfxn-1.5 simr-1 sip-1 sir-2.2 ska-1 ska-3
skih-2 skn-1 slc-25A37 slc-25A42 slc-25A51 slc-30A9 slc-36.5 slcr-46.3 sld-2 slmp-1 slrp-1 sls-2.1 sls-2.13 sls-2.17 sls-2.18 sls-2.2 sls-2.4 sls-2.6 sls-2.8 sls-2.9 sluh-7 sly-1 sma-10 sma-3 sma-9
smc-5 smcr-8 smg-2 smg-8 smgl-1 smgl-2 smim-14 smk-1 smo-1 smr-1 sms-1 sms-2 sms-3 smu-1 smy-2 smy-4 sna-2 sna-3 snap-1 snb-1 snf-12 snpc-3.4 snr-2 snr-4 snr-6
snrp-3 snrp-40.1 snt-2 snu-13 snu-66 snx-1 snx-17 soc-3 sod-1 sod-4 somi-1 sop-2 sop-3 sor-3 spas-1 spat-1 spat-2 spat-3 spc-1 spcs-2 spd-1 spe-39 spe-46 spe-48 spe-54
spgt-1 spig-12 spig-15 spig-16 spig-18 spin-4 spk-1 spn-4 spot-1 spp-31 spr-1 sprr-2 sptf-3 sptl-3 sqd-1 sqrd-1 sqv-3 sqv-6 srbc-24 srd-65 srdh-1 sre-23 srh-16 srh-17 srh-2
srh-74 srh-76 srh-89 sri-5 srlf-1 srlf-36 srlf-7 srpa-68 srpr-1.1 srpr-2.2 sru-26 srv-7 srw-145 srz-97 ssb-1 ssup-72 sta-2 sti-1 stl-1 str-176 str-7 sucl-1 suco-1 sup-35 sup-5
sup-6 sup-7 supr-1 sur-2 sur-5 sut-2 svh-5 swp-1 sws-1 swsn-3 swsn-6 swsn-7 swt-3 swt-6 syf-2 sym-4 syx-5 szy-20 T01B6.8 T01B6.9 T01C8.2 T01C8.9 T01D1.8 T01D3.3 T01D3.9
T01H3.3 T02E1.2 T02E1.9 T03F7.14 T03F7.8 T03G6.5 T03G6.6 T04A11.5 T04A8.17 T04A8.8 T04C10.7 T04C10.8 T04C12.18 T04C12.19 T04C12.24 T04F3.1 T04F8.15 T04F8.8 T04F8.t1 T05A6.10 T05A6.15 T05A7.1 T06C12.16 T06D8.11 T06D8.17
T06D8.9 T06E4.16 T06E8.6 T07D3.2 T07D3.9 T07E3.4 T07F10.3 T07F12.1 T08B2.13 T08B2.t1 T08B6.64 T09B4.21 T09B4.4 T09F3.2 T09F3.4 T09F3.6 T10B10.t1 T10B10.t2 T10B5.3 T10B9.11 T10B9.12 T10E10.11 T10E9.2 T10E9.8 T10F2.2
T10G3.3 T10H4.16 T11G6.2 T11G6.3 T13C5.6 T13F2.6 T13H2.7 T14B1.1 T14B4.13 T14B4.14 T14B4.15 T14B4.3 T14B4.t1 T14F9.13 T14F9.16 T14F9.19 T14F9.20 T14F9.t1 T14G8.3 T15B12.t1 T18D3.t1 T19B10.2 T19B4.8 T19C3.11 T19C3.4
T19C4.1 T19C4.11 T19C4.16 T19C4.24 T19E7.25 T19E7.26 T19E7.29 T19E7.6 T19H12.2 T19H5.4 T20B3.1 T20D4.13 T21B4.18 T21B4.t1 T21B6.6 T21C12.9 T21H8.8 T22A3.11 T22A3.t1 T22B7.3 T22B7.8 T22C1.12 T22C8.6 T22F3.10 T23F1.8
T23F1.9 T23F1.t1 T23F11.10 T23F6.3 T23G11.11 T23G11.12 T23H2.3 T23H4.t1 T24A11.5 T24B8.12 T24B8.22 T24B8.7 T24C12.3 T24D3.2 T24D8.14 T24F1.8 T24G10.2 T24H10.1 T24H10.11 T25B9.1 T25C12.8 T25G12.15 T26A5.10 T26A8.6 T26C11.t1
T26E3.4 T26G10.1 T27A3.12 T27A3.9 T27A8.8 T27D12.10 T27D12.8 T27E9.2 T28B11.1 T28B11.12 T28B11.13 T28B11.14 T28B11.15 T28B11.17 T28B11.18 T28B11.21 T28B11.22 T28B11.6 T28B11.9 T28B4.14 T28B4.t1 T28B8.1 T28C12.10 T28C6.8 T28D6.10
T28D6.11 T28D6.13 T28D6.15 T28D6.t1 T28D6.t2 T28F4.1 T28F4.4 T28H10.2 taf-10 taf-11.3 taf-4 taf-6.2 taf-8 tag-124 tag-131 tag-266 tag-267 tag-280 tag-281 tag-325 tag-340 tag-353 tag-52 tag-65 tag-96
tank-1 tasp-1 tatn-1 tba-2 tbb-1 tbc-14 tbc-6 tbc-7 tbck-1 tdo-2 teg-1 tep-1 test-1 tex-2 tftc-1 tgs-1 thoc-5 thoc-7 thum-1 tiar-1 tiar-2 tif-1A tim-1 timm-17B.1 timm-23
tin-13 tin-9.1 tin-9.2 tipn-1 tkt-1 tlp-1 tmbi-4 tmed-10 tmem-107 tmem-131 tmem-135 tmem-184 toc-1 toe-1 tom-1 tomm-20 top-2 tos-1 tpa-1 tps-1 tra-4 tram-1 trap-1 trap-2 trap-3
trap-4 tre-1 trm-1 trm-2A trpp-10 trpp-9 trr-1 tsp-21 tsr-2 ttb-1 ttc-17 ttc-36 ttc-37 ttc-4 ttc-5 ttc-7 ttll-5 ttr-15 ttr-18 ttr-2 ttr-3 ttr-30 ttr-32 ttr-47 ttr-59
ttr-8 tts-1 tub-2 tufm-1 tufm-2 twk-1 twk-10 twk-25 twk-33 twk-34 twk-5 txdc-12.1 txdc-9 txt-18 txt-5 tyr-1 tyr-3 tyr-4 uba-2 ubc-12 ubc-25 ubc-3 ubc-6 ubc-7 ubc-9
ubh-4 ubq-2 ubql-1 ubr-4 ubxn-1 ubxn-2 ubxn-3 ubxn-6 ucr-2.1 ucr-2.2 uev-1 ufbp-1 ufd-3 uggt-1 uggt-2 ugt-11 ugt-12 ugt-13 ugt-19 ugt-20 ugt-25 ugt-26 ugt-39 ugt-4 ugt-49
ugt-58 ugt-60 ugt-64 ugt-9 umps-1 unc-108 unc-112 unc-14 unc-16 unc-23 unc-33 unc-40 unc-43 unc-45 unc-59 unc-85 uncp-18 uri-1 urm-1 use-1 usp-14 usp-3 usp-33 usp-39 usp-4
usp-48 usp28 utp-20 vab-10 vab-19 vbh-1 VC5.2 vdac-1 vem-1 VF15C11L.1 vha-1 vha-12 vha-13 vha-15 vha-16 vha-8 vha-9 vhp-1 vig-1 vnut-1 vps-2 vps-24 vps-25 vps-32.1 vps-37
vps-4 vps-51 vps-54 vps-60 vps-72 VW02B12L.2 VW02B12L.t1 vwa-8 W01A11.7 W01A8.2 W01C8.13 W01C8.5 W01D2.3 W01D2.7 W01D2.9 W01F3.2 W01G7.4 W01H2.11 W02C12.4 W02F12.4 W02H5.11 W02H5.17 W02H5.2 W03A5.2 W03C9.11
W03C9.5 W03C9.9 W03C9.t1 W03F8.4 W03F9.2 W03H9.2 W04A8.1 W04A8.2 W04B5.3 W04B5.5 W04C9.2 W04C9.4 W04C9.6 W04D12.2 W04D2.14 W04D2.7 W05B10.4 W05B2.8 W06B11.7 W06B11.9 W06B3.3 W06B3.4 W06H8.12 W06H8.17 W06H8.2
W06H8.4 W06H8.5 W06H8.6 W07A12.4 W08E12.7 W08E3.4 W08G11.6 W09B6.4 W09C5.1 W09D6.t1 W09D6.t2 W09G10.t1 W10G11.23 W10G6.5 wac-1.1 wah-1 wapl-1 WBGene00010429 WBGene00017953 WBGene00019359 WBGene00021803 WBGene00195249 wbp-4 wdr-23 wdr-46
wdr-5.1 wdr-5.3 wdr-62 wee-1.3 wht-3 wht-7 wip-1 wrb-1 wrm-1 wrt-3 wshc-2 wve-1 wwp-1 xbp-1 xbx-9 xnd-1 xpo-7 Y102A11A.5 Y104H12A.t1 Y105C5A.1268 Y105C5A.1272 Y105C5B.5 Y105C5B.9 Y106G6A.9 Y106G6D.5
Y106G6H.16 Y111B2A.12 Y111B2A.25 Y111B2A.33 Y111B2A.34 Y119C1A.1 Y119D3B.12 Y11D7A.3 Y14H12A.3 Y15E3A.13 Y15E3A.5 Y15E3A.7 Y15E3A.8 Y17G7B.18 Y17G7B.25 Y17G9A.2 Y17G9B.5 Y18D10A.3 Y18D10A.4 Y22D7AL.10 Y23H5A.9 Y23H5B.10 Y23H5B.7 Y24D9A.10 Y24D9A.6
Y24D9A.9 Y25C1A.8 Y32B12B.2 Y32H12A.8 Y34B4A.7 Y34D9A.3 Y37A1A.4 Y37A1B.7 Y37B11A.3 Y37E11AL.3 Y37E11AM.2 Y37E11B.6 Y37E11B.7 Y37E3.20 Y37E3.21 Y37E3.22 Y37E3.27 Y37E3.29 Y38A10A.10 Y38A10A.8 Y38C1AA.1 Y38E10A.22 Y38E10A.24 Y38E10A.28 Y38E10A.30
Y38E10A.33 Y38E10A.t1 Y38F2AR.12 Y38F2AR.14 Y38F2AR.16 Y39B6A.43 Y39B6A.5 Y39B6A.t9 Y39E4B.6 Y39G10AR.24 Y39G10AR.26 Y39G8B.2 Y40C5A.16 Y40C5A.17 Y41C4A.12 Y41C4A.24 Y41C4A.25 Y41D4A.4 Y41D4A.6 Y41D4B.4 Y41E3.1 Y41E3.459 Y41G9A.10 Y41G9A.5 Y42A5A.1
Y42A5A.11 Y42G9A.3 Y42H9B.9 Y43C5A.3 Y43F4A.5 Y43F4A.6 Y43F4A.t1 Y43F8B.2 Y43F8C.22 Y43F8C.t6 Y44A6C.4 Y45F10D.6 Y45F10D.7 Y45G12B.2 Y46E12BL.2 Y46E12BL.9 Y46G5A.36 Y46G5A.40 Y47D3A.1 Y47D3A.14 Y47D3A.32 Y47G6A.3 Y47H9C.8 Y48A6B.3 Y48A6C.4
Y48B6A.18 Y48B6A.21 Y48B6A.23 Y48C3A.20 Y48C3A.25 Y48G8AL.13 Y48G8AL.17 Y48G8AL.18 Y48G8AL.19 Y49E10.16 Y49E10.21 Y49F6B.2 Y4C6B.3 Y4C6B.t1 Y50D4A.4 Y50D4C.5 Y50E8A.20 Y51A2D.18 Y51H7C.7 Y53C12A.3 Y53C12B.1 Y53C12B.7 Y53F4B.11 Y53F4B.39 Y53F4B.47
Y53F4B.48 Y53F4B.9 Y53G8AM.8 Y53G8B.2 Y53G8B.t4 Y53G8B.t5 Y54E10BR.2 Y54E5A.8 Y54F10BM.19 Y54F10BM.3 Y54G11A.17 Y54G11A.2 Y54G11A.7 Y55B1BL.1 Y55F3AR.2 Y55F3BR.1 Y55F3BR.16 Y55F3BR.17 Y55F3BR.6 Y55F3BR.9 Y55F3BR.t1 Y56A3A.33 Y57A10A.38 Y57A10A.41 Y57E12AL.1
Y57E12AL.6 Y57G11C.1136 Y57G11C.1146 Y57G11C.3 Y58A7A.3 Y58A7A.4 Y58A7A.5 Y59A8B.24 Y59A8B.37 Y59E1B.5 Y59E1B.t2 Y59E9AL.36 Y59H11AR.4 Y61A9LA.10 Y61A9LA.3 Y62E10A.13 Y62E10A.20 Y62F5A.12 Y65A5A.26 Y65A5A.t4 Y65B4BL.11 Y65B4BR.10 Y66D12A.24 Y66D12A.28 Y66D12A.29
Y66D12A.t1 Y67A10A.14 Y67D2.2 Y67D8A.6 Y67D8A.7 Y67D8A.9 Y67H2A.2 Y69A2AR.18 Y69A2AR.39 Y69E1A.15 Y70G10A.3 Y71A12B.30 Y71A12B.31 Y71F9AL.19 Y71F9AL.9 Y71F9AM.7 Y71F9B.1 Y71F9B.20 Y71F9B.9 Y71G12A.4 Y71G12B.13 Y71G12B.30 Y71G12B.31 Y71G12B.35 Y71H2AM.20
Y71H2AM.3 Y71H2AM.6 Y73B6BL.283 Y73B6BL.29 Y73B6BL.t1 Y73C8B.3 Y73C8B.9 Y73E7A.1 Y73F8A.1159 Y73F8A.1160 Y73F8A.1162 Y74C9A.6 Y75B12B.11 Y75B12B.12 Y75B12B.16 Y75B8A.23 Y75B8A.31 Y75B8A.56 Y75B8A.7 Y76A2B.10 Y77E11A.18 Y77E11A.7 Y79H2A.13 Y7A9D.62 Y7A9D.63
Y7A9D.65 Y7A9D.66 Y7A9D.t2 Y7A9D.t3 Y81G3A.1 Y82E9BR.27 Y82E9BR.3 Y82E9BR.30 Y82E9BR.t1 Y87G2A.1 Y87G2A.16 Y87G2A.18 Y94H6A.3 Y97E10C.t1 zak-1 ZC190.14 ZC239.6 ZC247.1 ZC434.4 ZC434.9 ZC47.8 ZC477.3 ZC504.13 ZC504.7 ZC504.9
ZC506.1 ZC513.15 ZC513.7 ZC581.7 zfp-1 zfp-3 zfr-1 zip-1 zip-11 zip-12 zip-2 zip-4 zip-9 zipt-11 zipt-9 ZK1127.6 ZK1290.14 ZK1290.22 ZK1290.5 ZK1307.1 ZK1307.8 ZK1321.1 ZK1321.4 ZK154.1 ZK154.6
ZK154.8 ZK154.t3 ZK154.t5 ZK180.18 ZK185.3 ZK20.10 ZK20.8 ZK20.9 ZK228.3 ZK228.t1 ZK265.10 ZK265.11 ZK287.7 ZK40.4 ZK40.5 ZK40.7 ZK470.2 ZK484.10 ZK484.11 ZK484.6 ZK484.9 ZK507.7 ZK512.15 ZK524.4 ZK546.18
ZK563.8 ZK563.t1 ZK593.13 ZK593.14 ZK596.2 ZK6.8 ZK622.4 ZK622.8 ZK622.t1 ZK632.4 ZK632.9 ZK637.12 ZK643.9 ZK669.5 ZK673.2 ZK688.10 ZK688.5 ZK688.7 ZK783.8 ZK783.t1 ZK792.10 ZK795.2 ZK795.3 ZK816.3 ZK816.8
ZK816.9 ZK822.9 ZK822.t1 ZK829.13 ZK829.7 ZK856.11 ZK856.16 ZK858.6 ZK892.3 ZK899.10 ZK899.9 ZK899.t1 ZK909.3 ZK970.10 ZK970.11 ZK994.7 ZK994.t2 znf-598 ztf-29 ztf-3 ztf-7 ztf-9 zwl-1 zyg-1 zyg-11

Factor: G5ECF7
